Organism: Homo sapiens
Source: Enrichr library Elsevier Pathway Collection
Set type: genes taking part in a curated pathway
Resource: http://www.transgene.ru/disease-pathways/

Genes (20):
ARHGEF3 BAX BIRC2 BIRC3 BIRC5 BIRC6 BIRC7 BIRC8 CASP3 CASP9 CTNNB1 DIABLO HIF1A HTRA2 MITF NFKB1 STAT3 TP53 XAF1 XIAP

Set: Apoptosis Block by Inhibitor of Apoptosis Proteins (IAPs) in Cancer
